GO term: imaginal disc-derived wing vein morphogenesis
Species: Drosophila melanogaster
Database: Gene Ontology annotations
Description: The process in which anatomical structures of the veins on an imaginal disc-derived wing are generated and organized.
Identifier: GO:0008586
Synonyms: wing vein morphogenesis
Parent terms: is a post-embryonic animal morphogenesis; part of imaginal disc-derived wing morphogenesis
Aspect: biological process
Evidence codes: IDA direct assay; IEA electronic annotation; IGI genetic interaction; IMP mutant phenotype; TAS traceable author statement

Genes annotated directly (46):
- anchor (anchor): involved in, IMP PMID:29735293
- ast (asteroid): involved in, IMP PMID:17247151
- Bap170 (Brahma associated protein 170kD): involved in, IMP PMID:19306864
- brm (brahma): involved in, IMP PMID:19306864
- bs (blistered): involved in, IMP PMID:15314239
- ck (crinkled): involved in, IGI with spen PMID:15596016
- cv-c (crossveinless c): involved in, IMP PMID:15843408; IMP PMID:21228159; IMP PMID:23555308; IMP PMID:30904609
- dachs (dachs): involved in, IMP PMID:16735478
- dally (division abnormally delayed): involved in, IMP PMID:15963974; IMP PMID:17055473
- dpp (decapentaplegic): involved in, IMP PMID:11641216; IMP PMID:15766758
- Dys (Dystrophin): involved in, IMP PMID:21228159; IMP PMID:30904609; IMP PMID:7720583; IEA
- Egfr (Epidermal growth factor receptor): involved in, IMP PMID:15766758
- elgi (early girl): involved in, IMP PMID:30699121
- emc (extra macrochaetae): involved in, IGI with net PMID:10072780; IGI with px PMID:10072780; IGI with bs PMID:10072780; IMP PMID:10072780
- gbb (glass bottom boat): involved in, IMP PMID:11641216
- Gug (Grunge): involved in, IMP PMID:16445904; IMP PMID:18451879
- H (Hairless): involved in, IMP PMID:16287856
- heph (hephaestus): involved in, IMP PMID:12421697
- Hipk (Homeodomain interacting protein kinase): involved in, IMP PMID:19088090
- hyx (hyrax): involved in, IMP PMID:16630820
- l(2)gd1 (lethal (2) giant discs 1): involved in, IMP PMID:12648493
- Lpt (Lost PHDs of trr): involved in, IGI with dpp PMID:23707261; IMP PMID:23707261
- Mad (Mothers against dpp): involved in, IMP PMID:11290719
- mir-1 (mir-1 stem loop): involved in, IDA PMID:28246214
- mor (moira): involved in, IMP PMID:19306864
- msk (moleskin): involved in, IMP PMID:16308331
- Nedd4 (Nedd4): involved in, IMP PMID:28246214
- net (net): involved in, TAS PMID:12717815
- nord (nord): involved in, IMP PMID:35037619
- osa (osa): involved in, IMP PMID:19306864
- px (plexus): involved in, IMP PMID:10556047; TAS PMID:12717815
- Ras85D (Ras oncogene at 85D): involved in, IMP PMID:21858158
- rho (rhomboid): involved in, IMP PMID:15766758; IMP PMID:16299391; IMP PMID:16308331
- salm (spalt major): involved in, TAS PMID:10625531
- salr (spalt-related): involved in, TAS PMID:10625531
- shn (schnurri): involved in, IMP PMID:11071762
- Snr1 (Snf5-related 1): involved in, IMP PMID:19306864
- Socs36E (Suppressor of cytokine signaling at 36E): involved in, IMP PMID:12101419
- sog (short gastrulation): involved in, IMP PMID:15766758; IMP PMID:15872004
- spen (split ends): involved in, IMP PMID:15596016
- Su(dx) (Suppressor of deltex): involved in, IMP PMID:12648496; IGI with dx PMID:9832525; IGI with N PMID:9832525; IMP PMID:9832525
- Su(H) (Suppressor of Hairless): involved in, IMP PMID:16287856
- tay (tay bridge): involved in, IMP PMID:24348264
- tld (tolloid): involved in, IMP PMID:15872004; IEA
- tok (tolkin): involved in, IMP PMID:15872004; IEA
- vn (vein): involved in, IMP PMID:15766758
